# lumenal side of endoplasmic reticulum membrane

Organism: Candida parapsilosis CDC317
Source: Gene Ontology annotations
Aspect: cellular component
Evidence codes: IEA electronic annotation

The leaflet of the endoplasmic reticulum membrane that faces the lumen, including any protein embedded in, attached to, or peripherally associated with it.

Genes annotated directly (1):
- CWH41 (Cwh41p): located in, IEA

Identifier: GO:0098553
Parent terms: is a lumenal side of membrane; part of endoplasmic reticulum membrane
